Organism: Candida albicans SC5314
Source: Gene Ontology annotations
Aspect: biological process
Evidence codes: IBA biological aspect of ancestor

Genes annotated directly (1):
- CAALFM_C110280CA (uncharacterized protein): involved in, IBA

Further genes annotated to more specific terms (8):
AIF1, CAALFM_C208100WA, CAALFM_C403190WA, CPD2, CYR1, NMA111, RAS1, YBH3

GO term: positive regulation of programmed cell death
Any process that activates or increases the frequency, rate or extent of programmed cell death, cell death resulting from activation of endogenous cellular processes.
Identifier: GO:0043068
Synonyms: up regulation of programmed cell death; up-regulation of programmed cell death; upregulation of programmed cell death
Parent terms: is a regulation of programmed cell death; is a positive regulation of cellular process
Regulates: positively regulates programmed cell death
Child terms with annotated genes: positive regulation of apoptotic process (8)
